Organism: Homo sapiens
Source: Harmonizome dataset GeneRIF Biological Term Annotations
Set type: biological term
Association: gene-biological term associations from literature-supported statements describing functions of genes
Measurement: association by literature curation

Genes (3):
ENTPD1, RETREG1, TNFRSF19

Gene set: fam134b
family with sequence similarity 134, member B. The protein encoded by this gene is a cis-Golgi transmembrane protein that may be necessary for the long-term survival of nociceptive and autonomic ganglion neurons. Mutations in this gene are a cause of hereditary sensory and autonomic neuropathy type IIB (HSAN IIB), and this gene may also play a role in susceptibility to vascular dementia. Alternatively spliced transcript variants encoding multiple isoforms have been observed for this gene. [provided by RefSeq, Nov 2011] (NCBI Entrez Gene Database, 54463)
